Organism: Homo sapiens
Source: miEAA, NPInter mature

microRNAs (76):
hsa-miR-106a-3p, hsa-miR-106b-3p, hsa-miR-1224-3p, hsa-miR-1250-5p, hsa-miR-1260a, hsa-miR-1260b, hsa-miR-1303, hsa-miR-137-3p, hsa-miR-138-2-3p, hsa-miR-142-3p, hsa-miR-144-3p, hsa-miR-17-3p, hsa-miR-181a-3p, hsa-miR-181c-3p, hsa-miR-20a-3p, hsa-miR-20b-3p, hsa-miR-2115-3p, hsa-miR-2117, hsa-miR-216a-3p, hsa-miR-24-2-5p, hsa-miR-27b-3p, hsa-miR-297, hsa-miR-29b-1-5p, hsa-miR-30a-3p, hsa-miR-30b-3p,
hsa-miR-30c-1-3p, hsa-miR-30d-3p, hsa-miR-30e-3p, hsa-miR-3169, hsa-miR-3185, hsa-miR-3188, hsa-miR-330-3p, hsa-miR-339-3p, hsa-miR-33a-3p, hsa-miR-33b-3p, hsa-miR-340-5p, hsa-miR-3681-3p, hsa-miR-369-3p, hsa-miR-371a-3p, hsa-miR-379-3p, hsa-miR-382-3p, hsa-miR-382-5p, hsa-miR-421, hsa-miR-4264, hsa-miR-4276, hsa-miR-4284, hsa-miR-4311, hsa-miR-454-3p, hsa-miR-494-3p, hsa-miR-519d-3p,
hsa-miR-520g-3p, hsa-miR-520h, hsa-miR-526b-3p, hsa-miR-548a-5p, hsa-miR-548b-3p, hsa-miR-548c-3p, hsa-miR-548d-3p, hsa-miR-548h-5p, hsa-miR-548i, hsa-miR-548j-5p, hsa-miR-548l, hsa-miR-548t-5p, hsa-miR-548w, hsa-miR-550a-5p, hsa-miR-559, hsa-miR-562, hsa-miR-603, hsa-miR-615-3p, hsa-miR-642a-5p, hsa-miR-647, hsa-miR-668-3p, hsa-miR-877-3p, hsa-miR-9-3p, hsa-miR-922, hsa-miR-93-3p,
hsa-miR-937-3p

microRNA set: PTGFRN
